Organism: Rattus norvegicus
Source: Rat Genome Database disease ontology annotations
Evidence codes: ISO sequence orthology

Genes annotated directly (1):
- Nfkb1 (nuclear factor kappa B subunit 1): severity, ISO PMID:20156658

Disease: Cerebral Toxoplasmosis
Infections of the BRAIN caused by the protozoan TOXOPLASMA gondii that primarily arise in individuals with IMMUNOLOGIC DEFICIENCY SYNDROMES (see also AIDS-RELATED OPPORTUNISTIC INFECTIONS). The infection may involve the brain diffusely or form discrete abscesses. Clinical manifestations include SEIZURES, altered mentation, headache, focal neurologic deficits, and INTRACRANIAL HYPERTENSION. (From Joynt, Clinical Neurology, 1998, Ch27, pp41-3)
Identifier: DOID:9001479
Synonyms: Central Nervous System Toxoplasmosis; Cerebral Toxoplasmoses; Intracranial Toxoplasmosis; Neurotoxoplasmosis
Parent terms: is a Central Nervous System Protozoal Infections; is a Brain Abscess; is a toxoplasmosis
